arginyl-tRNA aminoacylation
Dictyostelium discoideum, Gene Ontology annotations

The process of coupling arginine to arginyl-tRNA, catalyzed by arginyl-tRNA synthetase. The arginyl-tRNA synthetase is a class-I synthetase. The activated amino acid is transferred to the 2'-OH group of an alanine accetping tRNA. The 2'-O-aminoacyl-tRNA will ultimately migrate to the 3' position via transesterification.

Identifier: GO:0006420
Parent terms: is a tRNA aminoacylation for protein translation
Aspect: biological process
Evidence codes: IEA electronic annotation

Genes annotated directly (2):
- argS2 (arginine-tRNA ligase): involved in, IEA
- argS1 (arginine-tRNA ligase): involved in, IEA
